Organism: Pseudomonas aeruginosa PAO1
Source: Gene Ontology annotations
Aspect: molecular function
Evidence codes: IEA electronic annotation

Genes annotated directly (1):
- murG (undecaprenyldiphospho-muramoylpentapeptide beta-N- acetylglucosaminyltransferase): enables, IEA

GO term: UDP-N-acetyl-D-glucosamine:N-acetylmuramoyl-L-alanyl-D-glutamyl-meso-2,6-diaminopimelyl-D-alanyl-D-alanine-diphosphoundecaprenol 4-beta-N-acetylglucosaminlytransferase activity
Catalysis of the reaction: di-trans-octa-cis-undecaprenyl diphospho-N-acetyl-alpha-D-muramoyl-L-alanyl-D-glutamyl-meso-2,6-diaminopimeloyl-D-alanyl-D-alanine + UDP-N-acetyl-alpha-D-glucosamine = di-trans-octa-cis-undecaprenyl diphospho-[N-acetyl-alpha-D-glucosaminyl-(1->4)]-N-acetyl-alpha-D-muramoyl-L-alanyl-D-glutamyl-meso-2,6-diaminopimeloyl-D-alanyl-D-alanine + H+ + UDP.
Identifier: GO:0051991
Parent terms: is a acetylglucosaminyltransferase activity
